# developmental and epileptic encephalopathy

Organism: Saccharomyces cerevisiae S288C
Source: Alliance of Genome Resources disease annotations
Evidence codes: IEA electronic annotation; IMP mutant phenotype; ISS sequence or structural similarity

An electroclinical syndrome characterized by epileptiform activity and at least one other pathology that together contribute to cognitive and behavioral impairments including developmental delay or regression with onset anywhere from birth to adulthood.

Associated genes (6):
- CSC1 (Csc1p): implicated via orthology, IEA based on TMEM63B (Hsa)
- GPA1 (guanine nucleotide-binding protein subunit alpha): implicated via orthology, IEA based on goa-1 (Cel)
- GPI8 (GPI-anchor transamidase): implicated via orthology, IEA based on Pigk (Mmu)
- MSF1 (phenylalanine--tRNA ligase): implicated via orthology, IEA based on PheRS-m (Dme)
- SEC1 (Sec1p): implicated via orthology, IEA based on STXBP1 (Hsa), unc-18 (Cel)
- VPS1 (dynamin-like GTPase VPS1): implicated, IMP PMID:37060997; ISS based on DNM1 (Hsa) PMID:37060997

Further genes annotated to more specific terms (58):
HAM1, SNF8, GPA2, ARP7, TPP1, VPH1, SEC17, GPI10, UGP1, SEC18, CMP2, ALA1, PHO91, INP52, ARP4, CDH1, ENV9, TEF2, MDH3, IML1, SPO20, GPI17, RAV1, MDH2, GUF1,
SPT14, CHD1, AAT2, PHO87, CNA1, ALG13, AAT1, TEF1, YHP1, AIM10, AGC1, MDH1, ARV1, YGK3, ECM30, GPI19, INP53, YHL012W, CCH1, AVT1, PLC1, COY1, APL6, URA2, GLN1,
VMA1, BNI4, PHO90, INP51, GPI1, STV1, SSN3, SMC1

Identifier: DOID:0112202
Parent terms: is a electroclinical syndrome
Child terms with annotated genes: developmental and epileptic encephalopathy 111 (1); developmental and epileptic encephalopathy 114 (1); developmental and epileptic encephalopathy 115 (1); developmental and epileptic encephalopathy 118 (1); developmental and epileptic encephalopathy 96 (1); developmental and epileptic encephalopathy 109 (1); developmental and epileptic encephalopathy 6B (1); developmental and epileptic encephalopathy 85 (1); developmental and epileptic encephalopathy 95 (1); developmental and epileptic encephalopathy 104 (2); developmental and epileptic encephalopathy 105 (1); developmental and epileptic encephalopathy 107 (1); developmental and epileptic encephalopathy 116 (1); multiple congenital anomalies-hypotonia-seizures syndrome 2 (1); developmental and epileptic encephalopathy 55 (1); developmental and epileptic encephalopathy 39 (1); developmental and epileptic encephalopathy 38 (1); developmental and epileptic encephalopathy 50 (1); developmental and epileptic encephalopathy 62 (1); developmental and epileptic encephalopathy 11 (1); Dravet syndrome (1); developmental and epileptic encephalopathy 40 (1); developmental and epileptic encephalopathy 51 (3); developmental and epileptic encephalopathy 4 (1); developmental and epileptic encephalopathy 13 (1); developmental and epileptic encephalopathy 48 (1); developmental and epileptic encephalopathy 17 (2); developmental and epileptic encephalopathy 29 (1); developmental and epileptic encephalopathy 28 (1); developmental and epileptic encephalopathy 25 (3); microcephaly, seizures, and developmental delay (1); developmental and epileptic encephalopathy 35 (1); developmental and epileptic encephalopathy 12 (1); developmental and epileptic encephalopathy 33 (2); developmental and epileptic encephalopathy 53 (3); developmental and epileptic encephalopathy 2 (1); developmental and epileptic encephalopathy 1 (1); developmental and epileptic encephalopathy 36 (1); developmental and epileptic encephalopathy 91 (2); developmental and epileptic encephalopathy 82 (2); developmental and epileptic encephalopathy 94 (1); developmental and epileptic encephalopathy 117 (1); developmental and epileptic encephalopathy 67 (1); developmental and epileptic encephalopathy 70 (1); developmental and epileptic encephalopathy 75 (1); developmental and epileptic encephalopathy 76 (2); multiple congenital anomalies-hypotonia-seizures syndrome 4 (1); developmental and epileptic encephalopathy 80 (1); developmental and epileptic encephalopathy 81 (1); developmental and epileptic encephalopathy 83 (2); developmental and epileptic encephalopathy 87 (1); developmental and epileptic encephalopathy 93 (1)
